Organism: Mus musculus
Source: MSigDB 2026.2.Mm, Mammalian Phenotype Ontology

Members (27):
Abraxas2, Brcc3, Casp4, Ccdc92, F3, Gbp5, Hectd3, Ifi204, Ifit2, Il1b, Il6ra, Jmjd8, Lacc1, Mtfmt, Nfe2l2, Nfkbib, Nlrp3, Parp1, Peli2, Pilrb1, Prkce, Pycard, Slc15a4, Smg1, Tlr2,
Tnf, Tnfrsf1a

Gene set: MP_DECREASED_CIRCULATING_INTERLEUKIN_1_BETA_LEVEL
reduction in the amount in the blood of an interleukin-1 subtype that is synthesized as an inactive membrane-bound pro-protein on monocytes, macrophages and other cells; proteolytic processing of the precursor form by caspase 1 results in release of the active form of interleukin-1beta from the membrane
Exact source: MP:0008642
